# sarcoplasmic reticulum calcium ion transport

Organism: Mus musculus
Source: Gene Ontology annotations
Aspect: biological process
Evidence codes: IEA electronic annotation; IMP mutant phenotype; ISO sequence orthology

The directed movement of calcium ions (Ca2+) into, out of or within the sarcoplasmic reticulum.

Genes annotated directly (6):
- Atp2a1 (ATPase, Ca++ transporting, cardiac muscle, fast twitch 1): involved in, ISO
- Atp2a2 (ATPase, Ca++ transporting, cardiac muscle, slow twitch 2): acts upstream of or within, IMP PMID:22355118 | involved in, ISO
- Cacng1 (calcium channel, voltage-dependent, gamma subunit 1): acts upstream of or within, IMP (occurs in skeletal muscle tissue) PMID:15504904
- Ryr1 (ryanodine receptor 1, skeletal muscle): involved in, ISO
- Ryr2 (ryanodine receptor 2, cardiac): involved in, ISO; IEA
- Sln (sarcolipin): involved in, IMP PMID:21697544

Further genes annotated to more specific terms (8):
Ccl3 Ccr5 Nol3 Ryr3 Tmem38a Tmem38b Trdn Zmpste24

Identifier: GO:0070296
Parent terms: is a calcium ion transport
Child terms with annotated genes: release of sequestered calcium ion into cytosol by sarcoplasmic reticulum (9); calcium ion import into sarcoplasmic reticulum (3)
